# split hand-foot malformation 1

Organism: Drosophila melanogaster
Source: Alliance of Genome Resources disease annotations
Evidence codes: IEA electronic annotation

A split-hand/foot malformation that has material basis in contiguous gene mutations caused by deletion, duplication, or rearrangement of chromosome 7q21.3 involving the DSS1, DLX5, and DLX6 genes and possible regulatory elements in the region.

Associated genes (1):
- Dll (Distal-less): implicated via orthology, IEA based on DLX5 (Hsa), Dlx5 (Mmu), Dlx6 (Mmu)

Identifier: DOID:0090021
Synonyms: DLX6-RELATED CONDITION; SHFD1; SHFM1; SHSF1; split-hand/foot malformation 1 with or without deafness; split hand foot deformity 1
Parent terms: is a autosomal dominant disease; is a split hand-foot malformation
